TIGD7 (tigger transposable element derived 7)
Homo sapiens, ChEA3 tissue library, fibroblast

Content: genes co-expressed with the factor in samples of this tissue

Co-expressed genes (300):
RP1-28C20.1, KHDC1P1, CTC-398G3.1, RP1-95L4.2, OR52B5P, ANKRD26, MTCO1P11, ZNF839P1, NARS1P2, BRCA1, RPS12P5, ZNF641, SNRPCP5, STK3, NF1P6, PSMD10P1, RPS23P5, PNISR, MTHFR, ZBP1, BTF3P15, PCDH11Y, PRG2, MTND2P24, RP11-108B14.1,
FRG2KP, HIGD1AP13, DNAAF10, RHBG, POLR2M, RP11-342F21.1, HEATR4, FOXE3, APEX2, DNAJC12, L3MBTL4, RP11-474L11.3, PRKCZ, UPB1, SLC9A4, ZNF37BP, ZNF587B, SUGT1P2, EEF1DP3, RP11-277I20.3, MTCO1P53, HES2, POLR3K, EIF3KP2, TESC,
LAX1, AC113404.1, FOXA1, CCNP, TMEM116, ATP6V0E1P1, PYY2, AF131215.1, ATAD2B, RP11-574E24.3, OPN1MW, MAGEA10, MLH3, NEDD8-MDP1, ZNF717, RP11-170N16.1, EIF5AP3, SLC25A41, SYT17, AKIRIN2P1, NAP1L6P, RPSAP13, UROS, ZMYM6, RP11-333E13.2,
ATAD5, LAG3, CGGBP1, RP4-796I17.5, TBC1D20, SLC37A3, ZNF101, NPAP1P2, RINT1, RP11-542C16.2, BIVM, RP11-820K3.3, CD38, DOCK8-AS1, AC011290.5, EFCAB5, CYB5R5, COQ4, MEPE, IFIT1P1, CYCSP19, ZNF577, RP11-1109M24.13, NRG4, MAPK6P2,
TBX19, KLB, LAMC3, CEP97, DGCR8, WDR73, BNIP3P40, DCAF10, BANF1P1, NICN1, RP13-210D15.9, ZNF257, RP11-432M8.19, WDR59, TMOD2, SDE2, FHIP2A, CTC-352P4.1, FYB2, E2F2, PTCD2, NKAPD1, HNF4G, HPS4, ANGEL2,
HAUS6, DMAC2L, SLC19A4P, ANG, AGKP1, MTCO2P19, RBBP6, AC009237.16, TBC1D3G, VAX1, CCZ1B, RPS27P26, IRGQ, RSPH6A, KIAA0040, RPL5P4, KLHL8, CHD2, PGAM1P6, RP11-70F11.2, TMC7, ZNF432, ZNF644, ZNF789, EEF1A1P3,
GTPBP10, DENND4C, AC010150.1, IP6K2, GSDMA, ZNF85, CASQ1, CEACAM8, GYG2P1, GALNT9, IQCB1, CTDSPL2, PSMB7, MCFD2P1, LMO7DN, LILRA2, ZNF704, KIF19, TOMM22P5, UNGP1, PHIP, CPT2, SVOP, GIMAP2, RP3-425C14.6,
KCNT1, ADGRF2P, SLC60A2, CTD-2528L19.3, TRIM52, NIBAN3, CEP135, MRPS30, AC002543.2, GEMIN8P2, RPL23AP39, CSTF1, OR10V3P, WDR7, ARF4P4, PPM1D, RNGTT, APOBEC3A, GRK4, CAPN11, CLDN19, SUMO2P15, NPM1P9, RLIM, MAST1,
TRIM13, OR7E94P, SRD5A1P1, LSM3P4, RP11-275F13.3, HOXA1, CALML4, GPANK1, UQCRHP3, RPL39P40, NMNAT1, TVP23BP1, NFKBID, EXO5, WFDC12, RADIL, VEZF1, CTB-134H23.2, CTD-2192J16.17, DOP1A, MPHOSPH10, ANKRD44, B4GALT3, SLC35G5, PLA2G4E,
CCDC122, RBM3, MGC2752, ZNF562, DCST2, GEMIN6, TXLNG, ZFP69, PCDHA9, TDRD15, EIF1AD, AD000671.6, AGPAT4, RP3-365I19.2, ZNF844, KMT2E, AKR1B1P4, ADRB2, ARL14EP, HGSNAT, MED27, PHF12, SERBP1P1, ZNF841, RP11-501M7.1,
SNRK, RPSAP59, FRRS1L, TRNT1, FAN1, CALM1, RP11-44K6.5, TET2, TRIM45, INIP, RP11-397A15.4, PCBP2P1, OLA1P2, ZNF621, NTRK1, HYCC2, GOLGA8B, HSPH1, CFAP43, SMIM10L1, RP11-578F21.1, RP11-1072N2.2, TXNL4B, TBC1D3H, RP11-583F2.6,
RIOK1, SLA2, RP11-402G3.6, DCAF16, RP11-449H3.3, ITSN2, NEMP2, RMND5A, SRL, LEMD3, MALSU1, VN1R46P, KCNAB3, GS1-304P7.2, RP11-209M4.1, SDR9C7, CRYGS, PCNX4, KDM5A, KRT90P, MLYCD, MTFR1, NUP58, BRD7, TATDN2P2
